Transcription factor: HIC1 (HIC ZBTB transcriptional repressor 1)
Species: Homo sapiens
Database: ChEA3 tissue library, liver
Content: genes co-expressed with the factor in samples of this tissue

Co-expressed genes (300):
SFRP1, FOXF1, IL11, CHN1, GEM, TBX2, TBX5, LGALS1, RP11-404P21.8, CD44, CTB-14A14.2, TSHZ3, CBARP, TWIST2, FOXD1, ANO4, CORO2B, FOXL1, NGF, ITPRIP, TPM2, HMGN2P3, CHSY1, ADGRA2, LORICRIN,
CDK15, ADAMTSL1, AK5, LCE2A, TRIM62, FJX1, CSDC2, TMEM35A, SEMA7A, LPAR1, CEND1, PLPPR4, DACT1, TMEM244, CAMK1G, CLEC11A, HMGN2P31, RXFP3, GLI2, TAGLN3, TMEM119, TRHDE, SYT11, MARCHF4, VASN,
CLIP3, SMIM43, HMGN2P6, RGMB, SCARA3, UQCRFS1P2, FMN2, MXRA8, EMILIN1, HOXB2, NALF1, DKK3, ITGB1, HMGA1P1, WNT5B, APCDD1L, GREM1, MYLKP1, TIMP2, HOXB5, RP11-82H13.2, PIANP, VIM, HBEGF, PCDHGC3,
EVA1B, TAGLN, F2R, FGF2, PGM5P4, CPT1C, GALNT5, VEGFC, ANGPTL2, CHRM2, PRDM8, PPM1AP1, NES, GLT8D2, PCDH18, GLI1, GS1-184P14.2, CAVIN3, ROBO3, ATP6V1G2, ARHGAP1, MAP1A, RNF112, LOXL1, RPL41P2,
KCNK2, SNAI1, HOXA5, SMAD3, MYL9, ADAM19, ANTXR1, ELN, SKI, RASD2, TMEFF2, RRAD, MEF2D, ZEB1, CAVIN4, EFEMP2, CREB3L1, CSPG4, S1PR3, FAP, LTBP1, UCHL1, TMEM158, NR4A3, LRRC17,
PDE5A, TMEM240, LRRC8C, MICOS10P3, PLCB4, ACTG2, BDKRB1, FOXC2, RBFOX2, IRAG1, PARVA, SLC39A13, AP000936.1, EPHB2, ACTR3P2, CALU, SH3PXD2A, COL16A1, FRMD6, KIRREL1, LRRN4CL, RP11-466G12.2, MRGPRF, CDH13, TUBA1A,
SNCB, PTH2, TSPAN5, INA, HMGN1P13, C10orf55, DACT3, CAVIN1, NPPC, PAMR1, DMP1, CTF1, CTD-2367A17.1, ABR, HSPB6, PCDHGA12, SHANK1, DLX2, HRH1, LZTS1, PCDHGA11, NTM, IBSP, RP11-375A20.1, RFLNB,
CH17-164J11.1, PHLDB1, METRNL, PCOLCE, DNAI3, AC007919.18, MEPE, PAFAH1B1, INSC, CDRT15P2, ZNF469, BDKRB2, CTHRC1, NUDT11, LTBP2, AC000041.10, DIRAS1, AL022397.1, ITGA2, SOCS5, ISM1, MYLK, STC1, NAV1, TPM4,
TMSB4XP8, FIBIN, USP12PX, SMG6, CACNA1I, ARHGEF17, IGFBP6, PCSK2, CASS4, AC079776.4, RTN4, MAMDC2, SPRR2C, EHD2, PDLIM4, TCEAL7, RP11-304F15.5, KRTAP6-2, FRMD4A, RASL11B, TWSG1, PTX4, CD248, GJA3, CACNG7,
ETV5, LAYN, REEP2, KLHL40, DBIL5P, COL1A1, SCARF2, DPPA3P1, FHOD1, LAMP5, RP11-627D16.2, OR7E154P, MDGA1, DZIP1, RPL24P7, AXL, SHC3, GPX8, HOXB6, CSNK1E, PGM5, GPR176, COL6A1, NCS1, CKAP4,
SYNC, CCDC85B, RGS20, DDX24, WDR47, NFIX, KLKP1, SSC5D, UACA, ABCC1, DDR2, TCF21, COL11A2, BNIP3P41, GLIS1, BRF2, PEA15, CDK17, TXLNB, RPL7AP28, SGIP1, BCL2L2, RIPPLY2, TMEM184B, PPP3CB,
TNFRSF19, VSIG8, KIAA1755, SYDE1, THY1, SPRR2D, RAI14, SGCB, CDKN1A, CLEC4GP1, AC008522.1, PXDN, GAL3ST4, CNTNAP1, P3H3, SLC45A1, ZNF697, AC072052.7, JAM2, BDNF, PCDHGB5, MYH9, CNIH2, NRP1, PANX3
